positive regulation of smoothened signaling pathway
Xenopus laevis, Gene Ontology annotations

Any process that activates or increases the frequency, rate or extent of smoothened signaling.

Identifier: GO:0045880
Synonyms: positive regulation of hedgehog signaling pathway; positive regulation of hh signaling pathway; positive regulation of smoothened signalling pathway; up regulation of smoothened signaling pathway; up-regulation of smoothened signaling pathway; upregulation of smoothened signaling pathway
Parent terms: is a regulation of smoothened signaling pathway; is a positive regulation of signal transduction
Regulates: positively regulates smoothened signaling pathway
Aspect: biological process
Evidence codes: ISA sequence alignment; ISS sequence or structural similarity

Genes annotated directly (1):
- fgf9.S (fibroblast growth factor 9 S homeolog): acts upstream of or within, ISA PMID:16219985

Genes annotated directly: acts upstream of or within, ISS (9):
shh.L cdon.L ulk3.L smurf2.S smurf1.L txndc15.L cibar1.L armc9.L cibar1.S
